Organism: Mus musculus
Source: MSigDB 2026.2.Mm, GO biological process

Members (72):
Ace Adipoq Adipor2 Ahi1 Akt1 Akt2 Appl1 Appl2 Aspscr1 C1qtnf12 C1qtnf2 C2cd5 Capn10 Cartpt Cers1 Crebl2 Enpp1 Erbb3 Erbb4 Erfe Esr1 Fgf15 Fgf21 Gpc3 Grb10
Grk2 Gsk3a Hk2 Igf1 Ins1 Ins2 Insr Irs1 Irs2 Itln1 Klf15 Lep Lmbrd1 Mapk14 Mef2a Mfn2 Myc Nfe2l2 Ocln Oga Opn3 Osbpl8 Ostn Pea15a Pid1
Pou4f2 Prkca Prkcd Prkci Pth Ptpn11 Rap1a Rasa1 Repin1 Rhoq Rnasel Rps6kb1 Rtn2 Sh2b2 Sirt6 Slc1a2 Slc25a27 Sorbs1 Stxbp3 Tert Tnf Upk3b

Gene set: GOBP_REGULATION_OF_D_GLUCOSE_IMPORT_ACROSS_PLASMA_MEMBRANE
regulation of D-glucose import across plasma membrane
Exact source: GO:0046324
